Organism: Homo sapiens
Source: ChEA3 tissue library, circulatory
Content: genes co-expressed with the factor in samples of this tissue

Co-expressed genes (300):
MRPL15, GPR143, HNRNPC, STYK1, STEAP1B, FAR2, ULK4P2, CBX1, ZCCHC18, ISL1, LSG1, MFNG, ODAD2, TRAV13-2, HPDL, PGBD1, IGF2BP3, ULK4P3, CNRIP1, RALA, CASP7, ANKRD33, CDYL2, CERK, ARSL,
SLC35F2, PKIA, ZC4H2, ZDHHC13, YTHDF2, DCLRE1A, TCP1, MSN, ZNF823, JOSD1, GRAP, SLC35D2, NSD2, ZNF438, PKIG, THBS1, MSANTD3-TMEFF1, FAM107B, CDCA7L, POLR2B, HHEX, ARB2BP, HOXA9, GIMAP4, ARHGAP24,
TXNDC5, ARHGAP19, BCL6B, ARHGDIB, JADE3, DDX39A, EPS8L1, NUP153, EFNA2, PRXL2A, GNG11, N4BP3, NTAN1, NSMCE4A, ASS1P10, CBX2, DHX9, NOL11, ADSS2, RASA3, NAP1L4, PPP4R1, PFDN1, ECSCR, GIMAP6,
SUPT16H, USP7, HMGA1, CD163L1, GOLM1, ESAM, KIT, TAL1, HEATR1, AGPAT5, CLCN4, IPO11, RAD23BP3, LRRC8A, SMARCC1, PPIA, TAF7L, RP11-435F17.3, GEMIN5, MYOF, NEFH, MERTK, NOP14, EPB41L3, NUP205,
DYNLT5, PPM1G, MCMBP, PLAAT1, PRDM4, TEAD2, PLK4, DARS2, SOX7, IL33R, RMI2, MAT2B, XRCC5, HSP90AB1, CCNJ, TPM3, LMNB1, CARD8, CUZD1, CCDC178, PARVB, POGK, GLCE, ADGRL4, DNMBP,
SAAL1, GRB10, GRIK4, ZMYND8, TJP2, TMSB15A, LRRC8C, PNP, OR1L8, RP11-177C12.1, CSRNP2, HNRNPK, CCZ1, PGM2, SLC43A3, KDM4D, HOXA1, CDH5, EXOC2, INTS14, FABP5P7, ACSM4, TNFSF15, EDN1, REP15,
MCAM, VRK2, RAI14, SLC29A1, GPR161, LRPPRC, DNAAF11, PARP1, FERMT3, GNPAT, PITRM1, SH2D3C, CLEC9A, XXYLT1, ICAM2, NCAPG, SEPTIN8, TGFBRAP1, DHX15, TMEM39B, NRAS, ACIN1, FSTL5, SEPHS1, CCAR2,
PRKACB, WDFY4, PTBP1, JAM3, SEC14L1, ZSCAN16, GPN1, BZW2, CFAP161, SUSD5, CEP55, STMN1, ERG, FKBP1A, ETV4, ZNF443, PRC1, FIRRM, CTCF, PIM3, DDX1, S100A16, EIF4G1, RRP1B, CFAP46,
TXNRD2, EIF2B5, GBA2, BMS1, PHF19, SPNS2, PINX1, CDC25A, NUP50, TIPE3, TP53I3, CHRFAM7A, KDM1A, HDAC2, RPL6, RBM17, IGF2BP1, JPT1, PGF, CCT8, SH2B3, L3MBTL3, S1PR1, PTTG1IP, ELF4,
EIF4G2, ILF2, RBMXL2, AKAP3, TRIAP1, IPO9, IQCJ-SCHIP1, ATXN7L3, ZW10, DERA, TAGLN2, SLC5A4, ZBED4, EGFL7, HMGA2, DDX23, INTS9, TMEM109, ATXN1L, PCDHAC2, HTR1B, CDK5R1, SAP30BP, BTBD10, SNAP23,
E2F4, FAM24B, BUB1B, IMMT, UNG, KDR, LYPLA2, FANCI, FGD5, NUP62, MMS19, CENPO, GIMAP8, GOLGA8H, REPIN1, CTD-2319I12.10, ANXA2, XPO5, TMEM88, PPP2R2A, PTK2, KIF20A, DIPK2B, HMMR, MRPL46,
MRPL1, SMARCAL1, CUL1, ANAPC1, DLGAP5, VOPP1, ALKBH1, PARP12, MRPL9, NLRP14, SLC5A6, JAK1, PPP2CA, MANSC4, RP11-456N14.6, LMNB2, NIPA2, CAD, FIGNL1, EIF4A1, UCP3, CDC23, RAB35, HCLS1, DIPK1B

Transcription factor: ALX1 (ALX homeobox 1)
